# PMC2736391__F2

Organism: Homo sapiens
Source: Harmonizome dataset PFOCR Pathway Figure Associations 2023
Set type: pathway

Simplified model of the leptin signaling pathway (Pathway Figure Optical Character Recognition, )

Genes (8):
MC4R MC3R POMC TRH BDNF PC NPY AGRP

Study: PMC2736391
Link: https://pfocr.wikipathways.org/figures/PMC2736391__F2.html
